Phenotype: Spinal neurofibroma
Species: Homo sapiens
Database: Human Phenotype Ontology gene annotations
Description: A neurofibroma (benign peripheral nerve sheath tumor) localized in the spine.
Identifier: HP:0009735
Synonyms: Spinal neurofibromas
Parent terms: is a Neurofibroma by anatomical location
Child terms with annotated genes: Symmetric spinal nerve root neurofibromas (1)

Genes with this phenotype in their diseases (1):
- NF1 (neurofibromin 1): neurofibromatosis type 1 (OMIM:162200, 34/354); spinal neurofibromatosis (OMIM:162210, 8/8); Neurofibromatosis type 1 due to NF1 mutation or intragenic deletion (ORPHA:363700, occasional)
